Organism: Danio rerio
Source: Gene Ontology annotations
Aspect: biological process
Evidence codes: ISS sequence or structural similarity

Genes annotated directly (1):
- znrf3 (zinc and ring finger 3): involved in, ISS

Further genes annotated to more specific terms (13):
- vdra (vitamin D receptor a)
- slco2b1 (solute carrier organic anion transporter family, member 2B1)
- csf1rb (colony stimulating factor 1 receptor, b)
- tfec (transcription factor EC)
- ythdf2 (YTH N6-methyladenosine RNA binding protein F2)
- ism1 (isthmin 1)
- mettl3 (methyltransferase like 3)
- rad51 (RAD51 recombinase)
- csf3a (colony stimulating factor 3 (granulocyte) a)
- ifi30a (IFI30 lysosomal thiol reductase a)
- tet2 (tet methylcytosine dioxygenase 2)
- cyp2r1 (cytochrome P450 family 2 subfamily R member 1)
- yjefn3 (YjeF N-terminal domain containing 3)

GO term: stem cell proliferation
The multiplication or reproduction of stem cells, resulting in the expansion of a stem cell population. A stem cell is a cell that retains the ability to divide and proliferate throughout life to provide progenitor cells that can differentiate into specialized cells.
Identifier: GO:0072089
Parent terms: is a cell population proliferation
Child terms with annotated genes: hematopoietic stem cell proliferation (13)
